Organism: Homo sapiens
Source: Harmonizome dataset HuGE Navigator Gene-Phenotype Associations
Set type: phenotype
Association: gene-phenotype associations by automated GWAS curation
Measurement: genetic association by text-mining

Genes (121):
- TIMP2 (TIMP metallopeptidase inhibitor 2)
- HLA-DQA1 (major histocompatibility complex, class II, DQ alpha 1)
- CRP (C-reactive protein)
- LRP6 (LDL receptor related protein 6)
- HLA-B (major histocompatibility complex, class I, B)
- GPANK1 (G-patch domain and ankyrin repeats 1)
- VDR (vitamin D receptor)
- TGFB1 (transforming growth factor beta 1)
- ABHD16A (abhydrolase domain containing 16A, phospholipase)
- KIR2DS3 (killer cell immunoglobulin like receptor, two Ig domains and short cytoplasmic tail 3)
- IHH (Indian hedgehog signaling molecule)
- LY6G5C (lymphocyte antigen 6 family member G5C)
- KIR3DS1 (killer cell immunoglobulin like receptor, three Ig domains and short cytoplasmic tail 1)
- BMP5 (bone morphogenetic protein 5)
- ESR2 (estrogen receptor 2)
- ESR1 (estrogen receptor 1)
- TNFAIP3 (TNF alpha induced protein 3)
- COL9A1 (collagen type IX alpha 1 chain)
- USP33 (ubiquitin specific peptidase 33)
- ADAM12 (ADAM metallopeptidase domain 12)
- IL1A (interleukin 1 alpha)
- HMGA2 (high mobility group AT-hook 2)
- HLA-A (major histocompatibility complex, class I, A)
- KIR2DL3 (killer cell immunoglobulin like receptor, two Ig domains and long cytoplasmic tail 3)
- CDH2 (cadherin 2)
- THRA (thyroid hormone receptor alpha)
- ADAMTS5 (ADAM metallopeptidase with thrombospondin type 1 motif 5)
- GHR (growth hormone receptor)
- HPRT1 (hypoxanthine phosphoribosyltransferase 1)
- TNFAIP6 (TNF alpha induced protein 6)
- DIO2 (iodothyronine deiodinase 2)
- MBL2 (mannose binding lectin 2)
- PTGS2 (prostaglandin-endoperoxide synthase 2)
- C6orf47 (chromosome 6 open reading frame 47)
- IL1B (interleukin 1 beta)
- LRCH1 (leucine rich repeats and calponin homology domain containing 1)
- IL1RN (interleukin 1 receptor antagonist)
- IL17F (interleukin 17F)
- IL6 (interleukin 6)
- SELENOS (selenoprotein S)
- COL2A1 (collagen type II alpha 1 chain)
- GC (GC vitamin D binding protein)
- TXNRD2 (thioredoxin reductase 2)
- COL1A1 (collagen type I alpha 1 chain)
- IL18RAP (interleukin 18 receptor accessory protein)
- IL1R2 (interleukin 1 receptor type 2)
- ENPP1 (ectonucleotide pyrophosphatase/phosphodiesterase 1)
- IL10 (interleukin 10)
- COL9A3 (collagen type IX alpha 3 chain)
- TNF (tumor necrosis factor)
- ASPN (asporin)
- MMP1 (matrix metallopeptidase 1)
- MCF2L (MCF.2 cell line derived transforming sequence like)
- KIR2DL2 (killer cell immunoglobulin like receptor, two Ig domains and long cytoplasmic tail 2)
- HLA-DRB1 (major histocompatibility complex, class II, DR beta 1)
- APOM (apolipoprotein M)
- MATN3 (matrilin 3)
- RBFOX1 (RNA binding fox-1 homolog 1)
- KIR2DS2 (killer cell immunoglobulin like receptor, two Ig domains and short cytoplasmic tail 2)
- CNMD (chondromodulin)
- PRRC2A (proline rich coiled-coil 2A)
- SELENOP (selenoprotein P)
- AIF1 (allograft inflammatory factor 1)
- FTO (FTO alpha-ketoglutarate dependent dioxygenase)
- IL13 (interleukin 13)
- KIR2DS1 (killer cell immunoglobulin like receptor, two Ig domains and short cytoplasmic tail 1)
- NME8 (NME/NM23 family member 8)
- GDF5 (growth differentiation factor 5)
- STAT4 (signal transducer and activator of transcription 4)
- KL (klotho)
- IL1R1 (interleukin 1 receptor type 1)
- HFE (homeostatic iron regulator)
- IL33R (interleukin 33 receptor)
- MMP2 (matrix metallopeptidase 2)
- MMP3 (matrix metallopeptidase 3)
- IL4 (interleukin 4)
- GNB3 (G protein subunit beta 3)
- B2M (beta-2-microglobulin)
- KIR3DL1 (killer cell immunoglobulin like receptor, three Ig domains and long cytoplasmic tail 1)
- TIMP4 (TIMP metallopeptidase inhibitor 4)
- COL11A2 (collagen type XI alpha 2 chain)
- IL36R (interleukin 36 receptor)
- SOCS1 (suppressor of cytokine signaling 1)
- IGF1 (insulin like growth factor 1)
- C5 (complement C5)
- CSNK2B (casein kinase 2 beta)
- KIR2DL1 (killer cell immunoglobulin like receptor, two Ig domains and long cytoplasmic tail 1)
- KIR3DL3 (killer cell immunoglobulin like receptor, three Ig domains and long cytoplasmic tail 3)
- DIO3 (iodothyronine deiodinase 3)
- KIR3DL2 (killer cell immunoglobulin like receptor, three Ig domains and long cytoplasmic tail 2)
- RHOB (ras homolog family member B)
- COL11A1 (collagen type XI alpha 1 chain)
- KIR2DS4 (killer cell immunoglobulin like receptor, two Ig domains and short cytoplasmic tail 4 (gene/pseudogene))
- PTPN22 (protein tyrosine phosphatase non-receptor type 22)
- COL9A2 (collagen type IX alpha 2 chain)
- KIR2DL4 (killer cell immunoglobulin like receptor, two Ig domains and long cytoplasmic tail 4)
- KIR2DP1 (killer cell immunoglobulin like receptor, two Ig domains pseudogene 1)
- CSNK1D (casein kinase 1 delta)
- OLIG3 (oligodendrocyte transcription factor 3)
- MGP (matrix Gla protein)
- SERPINE1 (serpin family E member 1)
- MATN1 (matrilin 1)
- MTHFR (methylenetetrahydrofolate reductase)
- ACE (angiotensin I converting enzyme)
- KIR2DL5A (killer cell immunoglobulin like receptor, two Ig domains and long cytoplasmic tail 5A)
- LRP5 (LDL receptor related protein 5)
- IL17A (interleukin 17A)
- IL18R1 (interleukin 18 receptor 1)
- FRZB (frizzled related protein)
- SOST (sclerostin)
- FRA1H (fragile site, 5-azacytidine type, common, fra(1)(q42))
- TRAF1 (TNF receptor associated factor 1)
- HLA-DQB1 (major histocompatibility complex, class II, DQ beta 1)
- ROR2 (ROR family WNT receptor 2)
- SMAD3 (SMAD family member 3)
- CYP19A1 (cytochrome P450 family 19 subfamily A member 1)
- GPX1 (glutathione peroxidase 1)
- IL4R (interleukin 4 receptor)
- ALDH1A2 (aldehyde dehydrogenase 1 family member A2)
- BAG6 (BAG cochaperone 6)
- CCN4 (cellular communication network factor 4)

Set: Osteoarthritis
An arthritis that has_material_basis_in worn out cartilage located_in joint. (Human Disease Ontology, DOID_8398)
